# Tyrosine metabolism

Organism: Mus musculus
Source: miEAA, KEGG mature

microRNAs (50):
mmu-miR-679-5p, mmu-miR-145a-5p, mmu-miR-378a-3p, mmu-miR-328-3p, mmu-miR-211-5p, mmu-miR-3089-5p, mmu-miR-3470b, mmu-miR-486b-5p, mmu-miR-129-1-3p, mmu-miR-881-3p, mmu-miR-129-2-3p, mmu-miR-3091-3p, mmu-miR-3059-5p, mmu-miR-3085-3p, mmu-miR-532-3p, mmu-miR-3064-5p, mmu-miR-343, mmu-miR-3473d, mmu-miR-574-5p, mmu-miR-486a-5p, mmu-miR-3097-3p, mmu-miR-135a-5p, mmu-miR-717, mmu-miR-135b-5p, mmu-miR-466g,
mmu-miR-340-5p, mmu-miR-3473b, mmu-miR-199a-5p, mmu-miR-122-5p, mmu-miR-362-3p, mmu-miR-1264-3p, mmu-miR-713, mmu-miR-546, mmu-miR-3087-3p, mmu-miR-1195, mmu-miR-544-5p, mmu-miR-3106-5p, mmu-miR-590-3p, mmu-miR-204-5p, mmu-miR-667-3p, mmu-miR-329-3p, mmu-miR-301b-3p, mmu-miR-3086-3p, mmu-miR-674-5p, mmu-miR-124-3p, mmu-miR-1905, mmu-miR-692, mmu-miR-2861, mmu-miR-331-3p, mmu-miR-24-3p
